Organism: Mus musculus
Source: MSigDB 2026.2.Mm, GO biological process

Members (7):
- Mmp28 (matrix metallopeptidase 28 (epilysin))
- AI182371 (expressed sequence AI182371)
- Hc (hemolytic complement)
- Cyp19a1 (cytochrome P450, family 19, subfamily a, polypeptide 1)
- Slamf8 (SLAM family member 8)
- Mif (macrophage migration inhibitory factor (glycosylation-inhibiting factor))
- Stap1 (signal transducing adaptor family member 1)

Gene set: GOBP_NEGATIVE_REGULATION_OF_MACROPHAGE_CHEMOTAXIS
negative regulation of macrophage chemotaxis
Exact source: GO:0010760
